Gene set: Optic Atrophy
Species: Homo sapiens
Database: Enrichr library GeDiPNet 2023
Set type: genes associated with a disease
Resource: http://gedipnet.bicnirrh.res.in/

Genes (517):
AAAS, AARS1, ABCA4, ABHD12, ACO2, ACOX1, ACTL6B, ADAM22, ADAR, AFG3L2, AGBL5, AGXT, AHI1, AHR, ALG13, ALG3, AMPD2, ANTXR1, AP3B2, ARHGEF18, ARL2BP, ARL3, ARL6, ARSA, ARV1,
ARVCF, ARX, ASPA, ATAD3A, ATIC, ATP1A3, ATP6V1A, ATRX, ATXN1, ATXN7, AUH, B3GALNT2, B3GLCT, B4GAT1, B9D1, B9D2, BBS2, BCAP31, BCS1L, BEST1, BRAF, BTD, C19orf12, CA2, CA4,
CACNA1A, CACNA1B, CACNA1C, CASK, CASR, CBS, CC2D2A, CCDC22, CCDC88A, CDC42, CDHR1, CEP290, CEP55, CERKL, CFAP410, CFAP418, CHD7, CHSY1, CISD2, CKAP2L, CLCN7, CLN3, CLP1, CLRN1, CLTC,
CNGA1, CNGB1, CNKSR2, CNNM4, CNTNAP1, COA8, COL4A1, COMT, COX10, COX14, COX15, COX20, COX6B1, COX8A, COXFA4, CRB1, CRPPA, CRX, CSPP1, CTC1, CTNNB1, CYFIP2, CYP7B1, DAG1, DARS2,
DDB2, DGUOK, DHCR7, DHDDS, DHX38, DIAPH1, DKC1, DNAJC19, DNM1, DNM1L, DNMT1, DPM1, DPM2, DPYD, EBP, ECHS1, EEF1A2, EIF2B1, EIF2B2, EIF2B3, EIF2B4, EIF2B5, ELP1, EMC1, EPG5,
EPRS1, ERCC1, ERCC2, ERCC3, ERCC4, ERCC5, ERCC6, ERCC8, ERF, EYS, FA2H, FAM161A, FASTKD2, FCSK, FDXR, FGF12, FGFR2, FGFR3, FH, FKRP, FKTN, FLRT1, FLVCR1, FOXRED1, FRMPD4,
FSCN2, FTL, FXN, GABRB2, GABRD, GABRG2, GALC, GJA1, GJC2, GLA, GLB1, GLRX5, GMPPA, GMPPB, GNA11, GNAQ, GNAS, GP1BB, GPAA1, GRIN2D, GRN, GTPBP2, GUCA1B, HCN1, HGSNAT,
HIRA, HSD17B10, HUWE1, IBA57, IDH3A, IDH3B, IFT140, IFT172, IFT88, IKBKG, IMPDH1, IMPG2, INPP5K, ISCA2, JMJD1C, KAT6A, KCNA2, KCNAB2, KCNB1, KCNC3, KCTD7, KIAA1549, KIF11, KIF1A, KIZ,
KLC2, KLHL7, KRAS, L2HGDH, LARGE1, LETM1, LIPT1, LRAT, LRP4, LRP5, MAG, MAK, MAP2K1, MAP2K2, MCAT, MCOLN1, MECR, MERTK, MFF, MFN2, MFSD8, MGP, MICOS13, MICU1, MIPEP,
MKS1, MMUT, MOGS, MPDU1, MRPS34, MT-ATP6, MT-CO1, MT-CO2, MT-CO3, MT-CYB, MT-ND1, MT-ND2, MT-ND3, MT-ND4, MT-ND4L, MT-ND5, MT-ND6, MT-TF, MT-TH, MT-TK, MT-TL1, MT-TN, MT-TP, MT-TQ, MT-TS1,
MT-TS2, MT-TV, MT-TW, MTFMT, MTPAP, MTRFR, MYO5A, NAGA, NALCN, NARS2, NBAS, NDP, NDUFA10, NDUFA11, NDUFA12, NDUFA13, NDUFA2, NDUFA9, NDUFAF2, NDUFAF3, NDUFAF4, NDUFAF5, NDUFAF6, NDUFB8, NDUFS1,
NDUFS2, NDUFS3, NDUFS4, NDUFS7, NDUFS8, NDUFV1, NDUFV2, NECAP1, NEK2, NELFA, NFIX, NGLY1, NIPBL, NLRP3, NMNAT1, NR2E3, NR2F1, NR4A2, NRL, NSD2, NT5C2, NTRK2, NUP62, NUS1, OAT,
OFD1, OPA1, OPA2, OPA3, OPA4, OPA6, OPA8, OSTM1, P4HTM, PANK2, PARS2, PAX6, PCARE, PCK1, PCLO, PDE6A, PDE6B, PDE6G, PDHA1, PDHX, PDSS1, PET100, PEX1, PEX10, PEX11B,
PEX12, PEX13, PEX14, PEX16, PEX19, PEX2, PEX26, PEX3, PEX5, PEX6, PIEZO2, PIGQ, PIK3CA, PLA2G6, PLAA, PLK4, PLP1, PMPCA, PNPLA6, POGZ, POLG, POLR3A, POLR3H, POMGNT1, POMGNT2,
POMK, POMT1, POMT2, PORCN, POU3F4, PPP3CA, PPT1, PRCD, PRDM16, PRKAR1A, PROM1, PRPF3, PRPF31, PRPF4, PRPF6, PRPF8, PRPH2, PRPS1, PSAP, PTPN22, RAB11B, RAB18, RAB23, RAB3GAP1, RAB3GAP2,
RBM10, RBP3, RDH12, RECQL4, REEP6, RERE, RFC1, RGR, RHO, RLBP1, RNF216, ROM1, RP1, RP2, RP9, RPE65, RPGR, RPGRIP1, RPGRIP1L, RPIA, RPS6KA3, RREB1, RSPO2, RTN4IP1, RXYLT1,
SAG, SARDH, SCAPER, SCN3A, SCN8A, SCO1, SCO2, SCYL1, SDHA, SDHAF1, SDHD, SEC24C, SEMA3E, SEMA4A, SERAC1, SH3BP2, SIL1, SKI, SLBP, SLC13A5, SLC19A2, SLC19A3, SLC1A2, SLC25A19, SLC25A46,
SLC29A3, SLC39A14, SLC52A2, SLC6A9, SLC7A14, SMOC1, SNAP29, SNRNP200, SNX10, SON, SOST, SOX5, SPATA7, SPG7, SRD5A3, ST3GAL5, STAMBP, STT3B, STXBP1, SUMF1, SURF1, SYNGAP1, SYNJ1, SZT2, TACO1,
TBC1D20, TBC1D24, TBC1D7, TBCD, TBCE, TBX1, TCIRG1, TCTN2, TFG, TGFB1, TIMM50, TIMM8A, TK2, TMEM107, TMEM126A, TMEM216, TMEM231, TMEM67, TMTC3, TNFRSF11A, TNFRSF11B, TNFSF11, TOE1, TOPORS, TRAK1,
TRAPPC11, TRAPPC12, TSC1, TSC2, TSFM, TTC8, TUB, TUBB4A, TUBGCP4, TUBGCP6, TULP1, TWIST1, TWNK, TXN2, UBA5, UBE3B, UCHL1, UFD1, USH2A, VCAN, VPS11, VPS13B, VPS33A, WARS2, WASHC5,
WDPCP, WDR4, WDR45, WDR73, WFS1, WNT3, WWOX, XPA, XPC, YAP1, YARS2, YME1L1, YWHAG, ZNF408, ZNF513, ZNF592, ZNHIT3
